# clinical depression

Organism: Homo sapiens
Source: DisGeNET, all sources
Class: Mental or Behavioral Dysfunction

Score 0.3 or more (6):
FKBP5, MAOA, ATXN1, ITGAL, NPY, PRNP

Score below 0.1, mostly text-mined (8):
OPN1SW, APOE, CECR, IL6, LEP, PSEN1, SLC6A4, NPS

UMLS: C2362914
